ICC8
Homo sapiens, Enrichr library DepMap CRISPR GeneDependency CellLines 2023

Set type: genes whose CRISPR knockout reduces the fitness of a cancer cell line
Resource: https://depmap.org/

Genes (392):
ACTR1B, ACTR5, ADAT3, ADRM1, ADSS2, AFDN, AGAP9, AHCYL1, AK2, AKIRIN1, ANKRD49, APH1A, ARF1, ARHGAP5, ARHGEF5, ARHGEF7, ARNT, ARPC2, ATAD5, ATXN10, ATXN7L3, BARD1, BCAR1, BIRC6, BRAF,
BRAP, BRCA1, BRD1, BRD2, BRK1, BTAF1, C18ORF21, C1D, C9orf78, CA5A, CAD, CBFB, CBLL1, CCNB1IP1, CCNC, CD151, CD276, CD2BP2, CDC25A, CDC25B, CDH1, CDK6, CEP85, CEPT1, CERS2,
CHCHD5, CHST8, CHTF8, CMIP, CMTR2, CNN2, CNOT2, CNOT7, COASY, COIL, CRK, CRYGD, CSDE1, CSH2, CTAGE9, CTC1, CTDNEP1, CTNNA1, CWC25, CXCL1, CXXC1, CYB5B, DCTN1, DDRGK1, DDX31,
DIAPH3, DICER1, DLG5, DNAJB6, DOCK5, DPY30, DRAP1, DROSHA, DUSP4, DUXA, EAF1, EHMT2, ELAVL1, ETS1, EXOC7, EXOC8, F11R, FAF2, FANCD2, FANCI, FBLIM1, FCHO2, FDFT1, FERMT2, FLII,
FOSL1, FOXK1, FOXM1, FRG2C, FUBP1, GATAD2A, GFM1, GGNBP2, GGTLC1, GLMN, GLRX5, GMNN, GOLGA6D, GOLGA8N, GOLGA8R, GPI, GPIHBP1, GRK2, GZMH, H1-2, HAPLN2, HAPSTR1, HDAC7, HDGFL2, HEATR3,
HIKESHI, HK2, HMGN1, HNF1B, HSF1, HUS1, ICE2, IDH3A, ILK, IMPDH2, INHBE, INTS10, INTS13, INTS14, INTS15, ISCA1, ITGA3, ITGB1, JUN, KAT7, KATNB1, KHSRP, KIF14, KIF18B, KIF22,
KLF5, KLHL11, KRABD5, KRAS, KRTAP10-9, KRTAP17-1, KRTAP4-3, KRTAP4-9, KRTAP5-3, LCE1B, LCMT1, LENG8, LGALS9, LIAS, LIG1, LIN37, LSM14A, LSS, MAP2K1, MAP2K7, MAPK1, MAPKAP1, MARCHF5, MBTPS2, MCMBP,
MDM2, MEAF6, MED10, MED16, MED19, MED24, MED25, MED7, MPRIP, MRE11, MRPL28, MRPS2, MRPS25, MRPS35, MRPS7, MSL1, MSMO1, MT1G, MT2A, MYBL2, MYL6, NAA35, NACA2, NASP, NCKAP1,
NCSTN, NDUFA10, NDUFA13, NDUFA2, NDUFA5, NDUFA8, NDUFA9, NDUFAF3, NDUFB4, NDUFS1, NDUFV1, NFATC2IP, NFRKB, NIPBL, NKAPD1, NONO, NRDC, NSMCE1, NSMCE2, NSMCE4A, NSRP1, NSUN5, NUMB, NUP188, NUP35,
NUP58, ODR4, OR10A4, OR10C1, OR2T8, OR6C6, ORC3, PALB2, PAN2, PARD6B, PDCL3, PDE12, PDS5B, PEX1, PIAS1, PIK3R4, PKN2, PMM2, PNISR, POLE3, POLE4, POM121, POT1, PPM1D, PPP2R2A,
PPP6C, PRAMEF18, PRAMEF20, PRPF39, PSENEN, PSME3, PSTK, PTBP1, PTK2, PTTG1, PXN, RAB10, RAB35, RAB6A, RAD54L, RANBP3, RAPGEF1, RASA4, RBM15, RBM18, REV3L, RFC1, RFFL, RFK, RGP1,
RHOA, RICTOR, RND1, RRAGA, RRAGC, RTTN, SAFB, SAP130, SCNM1, SEPHS1, SEPHS2, SEPTIN14, SEPTIN2, SEPTIN9, SETD2, SFTA2, SHLD2, SIGLEC11, SINHCAF, SIVA1, SLC25A1, SLC25A26, SLC25A37, SLC25A38, SLC2A1,
SLC7A1, SLC7A5, SLX4, SMPD4, SMS, SNAI2, SNRNP48, SNRPA, SNX17, SOX10, SOX9, SP1, SPAG5, SPATA31A7, SPDEF, SQLE, SRC, SREBF2, SREK1, SSBP3, STARD7, STN1, SUGP2, TACC3, TADA3,
TAF1D, TAX1BP3, TBL1XR1, TEAD1, TEDC1, TEN1, TGFBR1, TGFBR2, THAP12, THAP5, THRAP3, TIAL1, TIMM10B, TIMM17A, TIPARP, TJP1, TKT, TLN1, TNNT2, TPM3, TPRKB, TRAPPC2L, TRMT6, TRNAU1AP, TUBB4B,
TUBD1, UAP1, UBA5, UBA6, UBALD1, UBE2H, UBE2Q1, UBE2T, UCHL5, UFC1, UFL1, UFM1, UNC45A, UPF3A, USE1, USP1, USP17L13, USP18, USP38, UTP14A, UXS1, VCL, VCPIP1, VEZF1, VPS16,
VPS52, VPS53, WAPL, WDR26, WDR48, WWTR1, XRCC2, YEATS2, YTHDF2, ZBTB7A, ZC3H10, ZC3H13, ZC3H3, ZFP36L1, ZNF273, ZNF468, ZZZ3
